Organism: Mus musculus
Source: MSigDB 2026.2.Mm, Mammalian Phenotype Ontology

Members (6):
Dab2 Fgfr1 Ppp1r8 Rangap1 Taf13 Tln1

Gene list: MP_SMALL_PROAMNIOTIC_CAVITY
reduced size of the cavity of the developing embryo that is formed within the epiblast tissue prior to the closing of the proamniotic canal by the amniotic folds
Exact source: MP:0011208
